microRNA: mmu-miR-25-3p (part 2 of 2)
Species: Mus musculus
Database: DIANA-TarBase v9

Targets supported by HITS-CLIP, continued:
Pa2g4, Pabir2, Pabpc1, Pabpn1, Pacs2, Pacsin2, Paf1, Pafah1b1, Pag1, Paics, Paip1, Paip2b, Pak2, Pakap, Palb2, Palld, Palmd, Pals1, Pals2, Pam, Pam16l, Pan3, Pank1, Pank3, Pank4,
Panx1, Papola, Papolg, Papss1, Papss2, Paqr4, Paqr9, Parg, Park7, Parm1, Parp1, Parp11, Parp12, Parp14, Parp16, Parp3, Parp4, Parp6, Parp9, Pars2, Parvb, Patl1, Paxbp1, Paxip1, Pbk,
Pbrm1, Pcbd2, Pcbp1, Pcbp2, Pcca, Pcdh1, Pcdh7, Pced1b, Pcf11, Pcgf3, Pcgf5, Pcgf6, Pck1, Pck2, Pcm1, Pcmtd1, Pcna, Pcnt, Pcnx1, Pcsk6, Pcx, Pcyt1a, Pcyt2, Pdcd10, Pdcd6,
Pdcd6ip, Pdcd7, Pdcl, Pde3a, Pde3b, Pde4b, Pde4d, Pde4dip, Pde6d, Pde7a, Pdgfd, Pdha1, Pdia3, Pdia4, Pdia6, Pdk1, Pdk2, Pdk3, Pdk4, Pdlim5, Pdp2, Pdpk1, Pdpr, Pds5a, Pds5b,
Pdss2, Pdxdc1, Pdxk, Pdzd8, Peak1, Pecr, Peds1, Pef1, Peli1, Pemt, Pepd, Per1, Per2, Perp, Pes1, Pex10, Pex12, Pex19, Pex3, Pex5, Pex6, Pfas, Pfdn5, Pfkfb3, Pfkl,
Pfkm, Pfkp, Pfn1, Pfn2, Pgam1, Pgam2, Pgam5, Pgap1, Pgap2, Pgap4, Pgcka1, Pgd, Pggt1b, Pglyrp1, Pgm1, Pgm2l1, Pgrmc2, Pgs1, Phactr4, Phaf1, Phc2, Phc3, Phf10, Phf12, Phf13,
Phf20, Phf21a, Phf23, Phf3, Phf6, Phip, Phka2, Phkg1, Phlda1, Phldb2, Phlpp1, Phpt1, Phrf1, Phtf1, Phtf2, Pi4k2b, Pi4ka, Pi4kb, Pias2, Pias4, Pibf1, Picalm, Pid1, Piga, Pigc,
Pigm, Pigq, Pigr, Pik3ap1, Pik3c2a, Pik3c3, Pik3ca, Pik3cb, Pik3cd, Pik3cg, Pik3r1, Pik3r4, Pikfyve, Pim2, Pink1, Pip4k2a, Pip4k2c, Pip4p2, Pip5k1a, Pitpna, Pitpnc1, Pitpnm2, Pja1, Pja2, Pkd1,
Pkm, Pkn2, Pknox1, Pkp2, Pkp4, Pla1a, Pla2g15, Pla2g4a, Pla2g6, Plaa, Plaat3, Plagl2, Plbd2, Plcg1, Plcg2, Plcl2, Plcxd2, Plec, Plek, Plekha1, Plekha2, Plekha3, Plekha5, Plekhb2, Plekhg3,
Plekhm1, Plekhm3, Plekho2, Plg, Plin2, Plin3, Plk2, Plk3, Plk4, Pln, Plod2, Plod3, Plpp2, Plpp3, Plrg1, Pls3, Plscr2, Plscr3, Plxdc2, Plxna1, Plxna2, Plxnb1, Plxnb2, Plxnc1, Pm20d2,
Pmepa1, Pmpca, Pmpcb, Pms2, Pnisr, Pnkd, Pnn, Pnp, Pnpla2, Pnpo, Pnrc1, Pnrc2, Podnl1, Pofut1, Pofut2, Poglut1, Pogz, Pola1, Pold2, Poldip3, Pole, Pole4, Polh, Poli, Polk,
Polr1a, Polr2a, Polr2b, Polr2i, Polr2m, Polr3a, Polr3f, Polr3g, Pom121, Pomk, Pomt2, Pon2, Pop4, Pot1a, Pou2f1, Pou2f2, Ppa1, Ppard, Ppargc1a, Ppat, Ppfia1, Ppif, Ppig, Ppil2, Ppil4,
Ppip5k2, Ppm1a, Ppm1b, Ppm1d, Ppm1e, Ppm1h, Ppm1k, Ppp1ca, Ppp1cb, Ppp1r11, Ppp1r12a, Ppp1r12c, Ppp1r13l, Ppp1r15b, Ppp1r16b, Ppp1r2, Ppp1r35, Ppp1r3a, Ppp1r3b, Ppp1r3c, Ppp1r7, Ppp2ca, Ppp2cb, Ppp2r1a, Ppp2r1b,
Ppp2r2d, Ppp2r3a, Ppp2r3c, Ppp2r5c, Ppp2r5e, Ppp3ca, Ppp3cb, Ppp3r1, Ppp4r1, Ppp4r3a, Ppp4r3b, Ppp6r1, Ppp6r3, Pprc1, Pptc7, Ppwd1, Prag1, Pramel12, Prc1, Prcc, Prcp, Prdm1, Prdm10, Prdm16, Prdm2,
Prdm4, Prdx1, Prdx3, Prdx5, Prelid3a, Prep, Prf1, Prkaa1, Prkaa2, Prkab2, Prkaca, Prkacb, Prkag2, Prkar1a, Prkar1b, Prkca, Prkcd, Prkch, Prkcq, Prkd3, Prkdc, Prkra, Prkx, Prmt7, Prodh,
Pros1, Proser1, Prox1, Prpf19, Prpf3, Prpf31, Prpf38b, Prpf4, Prpf40a, Prpf4b, Prpf8, Prr11, Prr14, Prr14l, Prrc1, Prrc2a, Prrc2b, Prrc2c, Prrg1, Prrt2, Prune1, Prune2, Psap, Psat1, Psd3,
Psd4, Psen2, Psip1, Psma1, Psma2, Psma4, Psma5, Psma6, Psma7, Psmb1, Psmb2, Psmb8, Psmb9, Psmc2, Psmc3, Psmc6, Psmd1, Psmd10, Psmd11, Psmd12, Psmd13, Psmd2, Psmd6, Psmd8, Psme1,
Psme2b, Psme3ip1, Psme4, Psmf1, Psmg2, Pspc1, Pstpip1, Ptafr, Ptar1, Ptbp1, Ptbp3, Ptcd2, Ptdss1, Pten, Ptgds, Ptger2, Ptger4, Ptges3, Ptgfrn, Ptgr2, Ptgr3, Ptp4a1, Ptp4a2, Ptpn1, Ptpn11,
Ptpn12, Ptpn14, Ptpn18, Ptpn2, Ptpn21, Ptpn22, Ptpn23, Ptpn3, Ptpn4, Ptpra, Ptprb, Ptprc, Ptprd, Ptpre, Ptprg, Ptprk, Ptprm, Pttg1, Pttg1ip, Puf60, Pum1, Pum2, Pura, Purb, Pus10,
Pus3, Pwp1, Pwwp3a, Pxdc1, Pxdn, Pxk, Pxmp4, Pygb, Pygl, Pygo1, Pygo2, Pzp2, Qars1, Qdpr, Qki, Qser1, Qsox1, R3hdm1, R3hdm2, Rab10, Rab11a, Rab11b, Rab11fip2, Rab12, Rab14,
Rab18, Rab1a, Rab1b, Rab21, Rab22a, Rab23, Rab24, Rab27a, Rab2a, Rab2b, Rab30, Rab3gap2, Rab3il1, Rab3ip, Rab43, Rab5a, Rab5b, Rab5c, Rab6a, Rab7, Rab7b, Rab8a, Rab8b, Rabep1, Rabepk,
Rabgap1, Rabgap1l, Rabggtb, Rac1, Rac2, Racgap1, Rad17, Rad18, Rad21, Rad23b, Rad50, Rad51, Rad54l2, Raf1, Rai1, Rai14, Rala, Ralgapa1, Ralgapa2, Ralgapb, Ralgps1, Ralgps2, Raly, Ramp2, Ranbp2,
Ranbp3, Ranbp6, Ranbp9, Rangap1, Rap1a, Rap1b, Rap1gds1, Rap2a, Rap2b, Rap2c, Rapgef2, Rapgef4, Rapgef6, Raph1, Rarg, Rarres2, Rars1, Rasa1, Rasd1, Rasgef1b, Rasgrp1, Rasgrp3, Rasl11b, Rassf1, Rassf2,
Rassf3, Rassf5, Rassf8, Raver1, Rb1, Rb1cc1, Rbbp5, Rbbp6, Rbbp9, Rbfox2, Rbl1, Rbl2, Rbm12, Rbm12b2, Rbm15, Rbm18, Rbm20, Rbm24, Rbm25, Rbm26, Rbm27, Rbm3, Rbm33, Rbm34, Rbm38,
Rbm39, Rbm42, Rbm45, Rbm47, Rbm48, Rbm4b, Rbm5, Rbm7, Rbms1, Rbms3, Rbpj, Rbx1, Rc3h1, Rc3h2, Rcan1, Rcan2, Rcbtb1, Rcbtb2, Rcc1, Rcc2, Rccd1, Rchy1, Rcl1, Rcor1, Rcor3,
Rdh10, Rdh13, Rdh14, Rdx, Reep3, Reep5, Reep6, Rel, Relch, Reln, Reps1, Reps2, Rere, Resf1, Rest, Retreg1, Retreg3, Retsat, Rev1, Rev3l, Rfc1, Rfc2, Rfc4, Rfng, Rfwd3,
Rfx1, Rfx3, Rfx5, Rfx7, Rfxap, Rgn, Rgs1, Rgs10, Rgs19, Rgs2, Rgs4, Rhbdf2, Rhebl1, Rhob, Rhobtb1, Rhog, Rhoq, Rhot1, Rhpn2, Ric1, Ric8a, Ric8b, Rictor, Rida, Rigi,
Rilpl2, Rint1, Riok2, Riok3, Riox1, Ripk1, Ripk2, Ripor1, Ripor2, Rlf, Rlig1, Rlim, Rmc1, Rmnd5a, Rnase4, Rnaseh2b, Rnasel, Rnd3, Rnf103, Rnf11, Rnf111, Rnf113a2, Rnf114, Rnf115, Rnf128,
Rnf13, Rnf130, Rnf138, Rnf139, Rnf14, Rnf141, Rnf145, Rnf146, Rnf149, Rnf152, Rnf157, Rnf168, Rnf169, Rnf180, Rnf181, Rnf187, Rnf19a, Rnf19b, Rnf2, Rnf20, Rnf213, Rnf214, Rnf216, Rnf220, Rnf227,
Rnf24, Rnf31, Rnf38, Rnf4, Rnf40, Rnf41, Rnf43, Rnf44, Rnf6, Rnf7, Rnft1, Rnh1, Rnmt, Ro60, Rock1, Rock2, Rogdi, Romo1, Rora, Rorc, Rpa1, Rpap1, Rpe, Rpf1, Rpgrip1l,
Rpl13, Rpl13a, Rpl15, Rpl22, Rpl23, Rpl26, Rpn1, Rpn2, Rpp14, Rprd2, Rps14, Rps4x, Rps5, Rps6ka1, Rps6ka3, Rps6ka5, Rps6kb1, Rraga, Rragc, Rras2, Rrbp1, Rreb1, Rrm2b, Rrp1, Rrp12,
Rsad2, Rsbn1, Rsbn1l, Rsf1, Rsl1d1, Rtcb, Rtf1, Rtn2, Rtn4, Rttn, Rufy2, Runx3, Rwdd4a, Rxrg, Ryk, Ryr2, S100a1, S100a10, S100a4, S1pr1, S2bpcox16, Saa1, Sack1g, Sacs, Safb,
Sall1, Sall2, Samd4b, Samd9l, Samhd1, Samm50, Samtor, Sar1a, Sar1b, Saraf, Sash1, Sash3, Satb1, Sbds, Sbf1, Sbk1, Sbno1, Sbno2, Sc5d, Scaf11, Scaf8, Scai, Scamp1, Scamp3, Scamp4,
Scara5, Scarb2, Scd2, Scfd1, Scml4, Scoc, Scp2, Scyl2, Sdad1, Sdc2, Sdc3, Sdcbp, Sdcbp2, Sde2, Sdf2l1, Sdf4, Sdha, Sdhaf2, Sdhaf4, Sec11c, Sec13, Sec14l1, Sec14l2, Sec14l4, Sec16a,
Sec22a, Sec22b, Sec22c, Sec23a, Sec23ip, Sec24a, Sec24b, Sec24c, Sec24d, Sec31a, Sec31b, Sec61a1, Secisbp2l, Seh1l, Sel1l3, Selenbp1, Selenbp2, Selenoi, Selenoo, Selenop, Selenot, Sell, Selp, Sem1, Sema4d,
Sema4g, Sema7a, Senp1, Senp3, Senp5, Senp6, Senp7, Sephs2, Sepsecs, Septin11, Septin2, Septin6, Septin7, Serbp1, Serf2, Serinc1, Serinc3, Serinc5, Serpina1a, Serpina1c, Serpina3f, Serpina3n, Serpina6, Serpinb6a, Serpinb6b,
Serpinb9, Serpinc1, Serpine1, Serpinf1, Serpinf2, Sertad2, Sertad3, Sesn1, Sesn3, Sestd1, Setbp1, Setd1b, Setd2, Setd3, Setd5, Setdb1, Setx, Sf1, Sf3a2, Sf3a3, Sf3b1, Sf3b2, Sf3b3, Sfmbt1, Sfmbt2,
Sft2d2, Sfxn1, Sfxn2, Sfxn3, Sgca, Sgk1, Sgk3, Sgms1, Sgo2a, Sgpl1, Sgpp1, Sgta, Sh2b3, Sh3bgrl, Sh3bp2, Sh3bp5, Sh3bp5l, Sh3d19, Sh3glb1, Sh3kbp1, Shc1, Shoc2, Shprh, Shroom2, Shroom4,
Shtn1, Siah2, Sidt2, Siglec1, Sigmar1, Sik1, Sik2, Sike1, Simc1, Sin3a, Sipa1l2, Sirpa, Sirt1, Sirt3, Sirt6, Ska2, Skap1, Ski, Skic3, Skida1, Skil, Skor1, Skp1, Slain2, Slamf6,
Slamf7, Slbp, Slc10a2, Slc10a7, Slc11a1, Slc11a2, Slc12a2, Slc12a6, Slc12a7, Slc16a1, Slc16a10, Slc16a2, Slc16a3, Slc17a3, Slc17a5, Slc17a6, Slc19a2, Slc1a2, Slc1a5, Slc20a1, Slc23a1, Slc24a3, Slc25a11, Slc25a12, Slc25a13,
Slc25a16, Slc25a17, Slc25a23, Slc25a25, Slc25a26, Slc25a28, Slc25a3, Slc25a30, Slc25a32, Slc25a36, Slc25a39, Slc25a4, Slc25a42, Slc25a44, Slc25a45, Slc25a46, Slc25a5, Slc26a1, Slc26a2, Slc27a1, Slc27a2, Slc27a5, Slc29a2, Slc2a1, Slc2a2,
Slc2a3, Slc2a6, Slc30a1, Slc30a6, Slc30a7, Slc30a9, Slc31a1, Slc31a2, Slc33a1, Slc35a2, Slc35a3, Slc35a5, Slc35b1, Slc35b3, Slc35b4, Slc35d1, Slc35d3, Slc35e2, Slc35f5, Slc35f6, Slc36a4, Slc37a3, Slc38a1, Slc38a3, Slc38a4,
Slc38a7, Slc39a1, Slc39a10, Slc39a3, Slc39a6, Slc39a7, Slc39a9, Slc40a1, Slc41a1, Slc41a2, Slc43a3, Slc44a1, Slc44a2, Slc45a3, Slc45a4, Slc46a3, Slc49a4, Slc4a1ap, Slc4a4, Slc4a7, Slc4a8, Slc5a3, Slc6a6, Slc6a8, Slc6a9,
Slc71a2, Slc72a1, Slc7a1, Slc7a3, Slc7a6, Slc9a1, Slc9a3, Slc9a6, Slc9a8, Slco1a1, Slco1a4, Slco1b2, Slco3a1, Slco5a1, Slf1, Slf2, Slfn5, Slirp, Slk, Slmap, Slx4, Smad2, Smad3, Smad5, Smad6,
Smad7, Smap1, Smap2, Smarca2, Smarca4, Smarca5, Smarcad1, Smarcb1, Smarcc1, Smarcc2, Smc1a, Smc2, Smc3, Smc4, Smchd1, Smcr8, Smg1, Smg5, Smg7, Smg8, Smg9, Smim10l1, Smim13, Smim14, Smn1,
Smndc1, Smoc1, Smpd1, Smpd2, Smpd3, Smpdl3a, Smpdl3b, Smtnl2, Smurf1, Smurf2, Smyd2, Smyd3, Smyd5, Snap23, Snap29, Snapc1, Snapc5, Snd1, Snip1, Snn, Snrk, Snrnp40, Sntb1, Snupn, Snw1,
Snx1, Snx13, Snx18, Snx2, Snx20, Snx25, Snx27, Snx3, Snx30, Snx33, Snx5, Snx6, Snx7, Snx9, Soat1, Soat2, Socs3, Socs4, Socs5, Sod2, Son, Sorbs2, Sorl1, Sos1, Sos2,
Sox4, Sp1, Sp100, Sp140, Sp2, Sp3, Sp4, Spag5, Spag9, Spart, Spast, Spata24, Spata6, Spcs1, Spcs2, Spcs3, Spdl1, Speg, Spen, Spg21, Spg7, Spice1, Spidr, Spin4, Spn,
Spop, Spopl, Sppl2a, Sppl3, Spr, Spred1, Spry1, Spryd4, Spryd7, Sptan1, Sptb, Sptbn1, Sptbn2, Sptlc1, Sptlc2, Spty2d1, Sqle, Sqor, Sqstm1, Sra1, Srcap, Srd5a1, Srebf1, Srebf2, Srek1,
Srek1ip1, Srgap2, Srgn, Sri, Srp68, Srp72, Srpk1, Srpk2, Srpra, Srprb, Srrm1, Srrm2, Srrt, Srsf1, Srsf10, Srsf11, Srsf2, Srsf4, Srsf6, Srsf7, Ss18l2, Ssb, Ssbp2, Ssbp3, Ssh2,
Ssr1, Ssr2, Ssr3, Ssr4, Ssrp1, Ssu72, St13, St18, St3gal1, St6gal1, St7l, St8sia1, St8sia4, St8sia6, Stab2, Stag1, Stag2, Stam, Stam2, Stambp, Stambpl1, Stap1, Stap2, Stard10, Stard3,
Stard4, Stard7, Stard9, Stat1, Stat2, Stat3, Stat4, Stat6, Stau1, Stbd1, Stc2, Steap3, Steap4, Steep1, Stil, Stim1, Stim2, Sting1, Stk10, Stk35, Stk38, Stk38l, Stk39, Stk4, Stk40,
Ston1, Stradb, Strap, Strbp, Strip1, Strip2, Strn, Strn3, Stt3a, Stt3b, Stub1, Stx11, Stx12, Stx16, Stx17, Stx5a, Stxbp3, Stxbp5, Sub1, Sucla2, Suclg1, Suco, Sufu, Sult1d1, Sun1,
Sun2, Suox, Supt16, Supt20, Supt4a, Supt5, Supt6, Supt7l, Supv3l1, Surf4, Surf6, Susd3, Susd6, Suv39h1, Suv39h2, Suz12, Svil, Swap70, Swi5, Swt1, Syde2, Syf2, Sympk, Syncrip, Syne2,
Syne3, Syngr2, Syngr3, Synj1, Synj2, Synpo2l, Synrg, Sypl1, Sys1, Syt11, Syvn1, Tab2, Tab3, Tacc1, Tacc2, Tacc3, Taco1, Tada1, Tada2b, Tada3, Taf1, Taf13, Taf15, Taf2, Taf5,
Taf6, Taldo1, Tanc1, Tanc2, Tango2, Taok1, Taok2, Tap1, Tap2, Tapt1, Tardbp, Tars1, Tasor, Tasor2, Tasp1, Tat, Tatdn1, Tatdn2, Tax1bp1, Tbc1d10b, Tbc1d10c, Tbc1d14, Tbc1d15, Tbc1d16, Tbc1d17,
Tbc1d19, Tbc1d20, Tbc1d30, Tbc1d31, Tbc1d5, Tbc1d8b, Tbc1d9b, Tbcd, Tbce, Tbcel, Tbck, Tbk1, Tbl1xr1, Tbp, Tbrg4, Tbx20, Tbx21, Tcaim, Tcea2, Tceanc, Tcf20, Tcf3, Tcf4, Tcf7, Tcirg1,
Tcof1, Tcp1, Tdg, Tdo2, Tdrd3, Tead1, Tec, Tef, Tek, Tent2, Tent4a, Tent5a, Tent5c, Tep1, Tes, Tet1, Tet2, Tet3, Tex15, Tex2, Tfb1m, Tfdp1, Tfdp2, Tfe3, Tfg,
Tfip11, Tfr2, Tfrc, Tgds, Tgfbi, Tgfbr1, Tgfbr2, Tgfbr3, Tgif1, Tgif2, Tgm2, Tgoln1, Tgs1, Thap12, Them4, Themis, Thoc1, Thoc2, Thoc7, Thra, Thrap3, Thrb, Thsd7a, Thumpd1, Tial1,
Tie1, Tigd2, Timm17b, Timm22, Timm29, Timm44, Timp2, Tipin, Tiprl, Tirap, Tk1, Tlcd3a, Tle1, Tle3, Tle4, Tlk1, Tlk2, Tln1, Tln2, Tlr4, Tlr9, Tm4sf1, Tm4sf4, Tm9sf3, Tma7,
Tmbim6, Tmc6, Tmc7, Tmc8, Tmcc1, Tmco1, Tmco6, Tmed3, Tmed4, Tmed8, Tmed9, Tmem106a, Tmem106b, Tmem109, Tmem126b, Tmem127, Tmem131, Tmem131l, Tmem143, Tmem14a, Tmem150a, Tmem156, Tmem161a, Tmem161b, Tmem164,
Tmem167b, Tmem170b, Tmem179b, Tmem184b, Tmem184c, Tmem185b, Tmem19, Tmem204, Tmem209, Tmem243, Tmem248, Tmem250, Tmem259, Tmem260, Tmem33, Tmem37, Tmem38a, Tmem43, Tmem47, Tmem50a, Tmem50b, Tmem59, Tmem60, Tmem64, Tmem65,
Tmem68, Tmem69, Tmem70, Tmem71, Tmem82, Tmem87a, Tmf1, Tmod1, Tmod3, Tmpo, Tmprss6, Tmx1, Tmx3, Tmx4, Tnf, Tnfaip3, Tnfrsf10b, Tnfrsf18, Tnfrsf1b, Tnfrsf26, Tnfrsf4, Tnfrsf9, Tnfsf11, Tnfsf14, Tnfsf8,
Tnfsf9, Tnip3, Tnks, Tnks2, Tnni3, Tnnt2, Tnpo1, Tnpo3, Tnrc6a, Tnrc6b, Tnrc6c, Tns1, Tns2, Tns3, Tns4, Tob1, Tob2, Togaram1, Tollip, Tom1l2, Tomm70a, Top2a, Top2b, Top3a, Topors,
Tor1aip1, Tor1aip2, Tor1b, Tox, Tox4, Tpcn1, Tpcn2, Tpd52l2, Tpi1, Tpm1, Tpm3, Tpm4, Tpmt, Tpp2, Tpr, Tpra1, Tra2a, Tra2b, Traf3, Traf6, Trafd1, Traip, Trak1, Trak2, Tram2,
Trap1, Trappc1, Trappc10, Trappc11, Trappc12, Trappc13, Trappc2l, Trappc3, Trappc6a, Trappc8, Trdmt1, Trdn, Treml2, Treml6, Trex1, Trib2, Trim23, Trim24, Trim25, Trim26, Trim27, Trim28, Trim30d, Trim33, Trim36,
Trim37, Trim39, Trim41, Trim55, Trim59, Trim63, Trim65, Trim8, Trio, Triobp, Trip11, Trip12, Trir, Trmt10a, Trmt11, Trmt1l, Trmt2b, Trmt6, Trp53, Trp53bp1, Trp53inp1, Trp53inp2, Trpc4ap, Trpm7, Trps1,
Trrap, Tsc1, Tsc2, Tsc22d1, Tsc22d2, Tsc22d3, Tsg101, Tshz1, Tsku, Tsn, Tsnax, Tspan14, Tspan2, Tspan5, Tspan9, Tspyl1, Tspyl4, Tsr1, Ttc1, Ttc12, Ttc17, Ttc3, Ttc36, Ttc39b, Ttc39c,
Ttc4, Ttc9c, Ttf2, Ttk, Ttn, Ttpal, Ttyh3, Tuba1a, Tuba4a, Tuba8, Tubb2a, Tubb3, Tube1, Tubgcp2, Tubgcp3, Tubgcp4, Tubgcp5, Tubgcp6, Tulp4, Tusc1, Tut1, Tut4, Tut7, Tvp23b, Twf1,
Txlnb, Txn2, Txndc12, Txndc17, Txnip, Txnl1, Txnl4a, Txnrd1, Tymp, Tzmp1, U2surp, Uap1, Uap1l1, Uba1, Uba2, Uba5, Uba6, Ubald2, Ubap1, Ubap2, Ubash3a, Ubash3b, Ube2a, Ube2b, Ube2d1,
Ube2d3, Ube2e1, Ube2e3, Ube2f, Ube2g1, Ube2l3, Ube2o, Ube2q1, Ube2q2, Ube2ql1, Ube2w, Ube2z, Ube3a, Ube3b, Ube4a, Ube4b, Ubfd1, Ubl3, Ubl5, Ubn2, Ubp1, Ubqln1, Ubr2, Ubr3, Ubr4,
Ubr5, Ubr7, Ubtd2, Ubtf, Ubxn4, Ubxn7, Uck2, Ufd1, Ufm1, Ufsp2, Ugcg, Uggt1, Ugp2, Ugt2b34, Ugt2b36, Uhmk1, Uhrf1, Uhrf2, Ulk1, Unc119b, Unc45b, Unk, Uox, Upb1, Upf1,
Upf2, Upp1, Upp2, Uqcc4, Uqcr11, Uqcrc1, Uqcrc2, Uqcrfs1, Uri1, Urm1, Uroc1, Uros, Usb1, Use1, Usf3, Uso1, Usp10, Usp12, Usp14, Usp15, Usp19, Usp21, Usp24, Usp25, Usp28,
Usp3, Usp31, Usp32, Usp33, Usp34, Usp36, Usp37, Usp38, Usp4, Usp40, Usp42, Usp45, Usp46, Usp47, Usp48, Usp5, Usp53, Usp6nl, Usp7, Usp8, Usp9x, Utp14b, Utp15, Utp18, Utrn,
Uty, Uvrag, Uxs1, Vac14, Vamp2, Vamp3, Vangl1, Vapa, Vat1, Vav3, Vbp1, Vcam1, Vcl, Vcp, Vcpip1, Vdac2, Vdac3, Vegfa, Vegfb, Vezf1, Vhl, Vim, Virma, Vldlr, Vmp1,
Vps11, Vps13a, Vps13b, Vps13c, Vps13d, Vps16, Vps18, Vps26a, Vps26b, Vps26c, Vps29, Vps35, Vps35l, Vps37c, Vps39, Vps41, Vps45, Vps4b, Vps50, Vps53, Vps54, Vrk1, Vrk3, Vsir, Vti1b,
Vtn, Vwa5a, Wac, Wapl, Wars1, Wasf2, Washc3, Washc4, Washc5, Wasl, Wbp1l, Wdfy1, Wdfy3, Wdfy4, Wdr1, Wdr11, Wdr13, Wdr20, Wdr26, Wdr3, Wdr33, Wdr36, Wdr37, Wdr43, Wdr44,
Wdr45, Wdr48, Wdr55, Wdr59, Wdr7, Wdr75, Wdr76, Wdr81, Wdr82, Wdr83os, Wdr89, Wdtc1, Wfdc21, Wipf1, Wipf2, Wipi1, Wipi2, Wiz, Wnt2, Wnt5a, Wnt9b, Wrap73, Wrnip1, Wtap, Wwp1,
Wwp2, Xaf1, Xbp1, Xiap, Xirp1, Xirp2, Xkr9, Xpnpep3, Xpo1, Xpo4, Xpo5, Xpo6, Xpo7, Xpot, Xrn1, Xrn2, Xxylt1, Xylt1, Yap1, Yars1, Ybx1, Ybx3, Yeats2, Yeats4, Yes1,
Yif1a, Yif1b, Yipf4, Yipf5, Ykt6, Ylpm1, Yme1l1, Yod1, Ypel2, Ypel5, Yrdc, Ythdf2, Ythdf3, Ywhab, Ywhae, Ywhag, Ywhah, Ywhaq, Yy1, Zap70, Zbed6, Zbtb1, Zbtb11, Zbtb16, Zbtb2,
Zbtb20, Zbtb33, Zbtb34, Zbtb37, Zbtb38, Zbtb39, Zbtb4, Zbtb42, Zbtb44, Zbtb45, Zbtb6, Zbtb7a, Zbtb9, Zc3h11a, Zc3h12c, Zc3h12d, Zc3h13, Zc3h15, Zc3h4, Zc3h6, Zc3hav1, Zc3hav1l, Zcchc17, Zcchc2, Zcchc24,
Zcchc7, Zcchc8, Zcchc9, Zdhhc15, Zdhhc17, Zdhhc18, Zdhhc20, Zdhhc21, Zdhhc3, Zdhhc5, Zdhhc7, Zeb1, Zeb2, Zer1, Zfand2b, Zfand6, Zfat, Zfc3h1, Zfhx3, Zfhx4, Zfp106, Zfp111, Zfp12, Zfp143, Zfp146,
Zfp148, Zfp160, Zfp180, Zfp207, Zfp217, Zfp235, Zfp251, Zfp26, Zfp260, Zfp263, Zfp266, Zfp273, Zfp275, Zfp280b, Zfp280d, Zfp281, Zfp287, Zfp292, Zfp300, Zfp322a, Zfp329, Zfp335, Zfp346, Zfp35, Zfp36,
Zfp362, Zfp367, Zfp36l1, Zfp36l2, Zfp384, Zfp385a, Zfp386, Zfp39, Zfp395, Zfp407, Zfp41, Zfp445, Zfp451, Zfp46, Zfp469, Zfp507, Zfp51, Zfp512, Zfp516, Zfp518a, Zfp52, Zfp53, Zfp54, Zfp560, Zfp563,
Zfp574, Zfp58, Zfp597, Zfp598, Zfp60, Zfp606, Zfp608, Zfp609, Zfp618, Zfp622, Zfp626, Zfp638, Zfp644, Zfp646, Zfp652, Zfp654, Zfp664, Zfp667, Zfp677, Zfp68, Zfp7, Zfp704, Zfp706, Zfp712, Zfp715,
Zfp719, Zfp729a, Zfp729b, Zfp738, Zfp740, Zfp758, Zfp759, Zfp760, Zfp763, Zfp770, Zfp777, Zfp781a, Zfp787, Zfp788, Zfp790, Zfp800, Zfp809, Zfp810, Zfp82, Zfp827, Zfp830, Zfp831, Zfp84, Zfp850, Zfp867,
Zfp87, Zfp871, Zfp882, Zfp91, Zfp930, Zfp933, Zfp941, Zfp942, Zfp944, Zfp948, Zfp949, Zfp955b, Zfp956, Zfp958, Zfp974, Zfp975, Zfp994, Zfpl1, Zfpm1, Zfr, Zftraf1, Zfx, Zfyve16, Zfyve21, Zfyve26,
Zfyve27, Zhx1, Zhx3, Zik1, Zkscan1, Zkscan17, Zkscan3, Zkscan7, Zmat2, Zmat5, Zmiz1, Zmiz2, Zmpste24, Zmym1, Zmym2, Zmym3, Zmym4, Zmym5, Zmym6, Zmynd11, Znfx1, Zng1, Znhit6, Znrf2, Znrf3,
Zranb1, Zranb2, Zranb3, Zrsr1, Zrsr2, Zscan21, Zscan25, Zscan26, Zscan29, Zswim8, Zw10, Zxdc, Zyx, Zzef1, Zzz3

Targets supported by HITS-CLIP, qCLASH (91):
- Cnih1 (cornichon family AMPA receptor auxiliary protein 1)
- Nfatc1 (nuclear factor of activated T cells, cytoplasmic, calcineurin dependent 1)
- Pde12 (phosphodiesterase 12)
- Tmem120a (transmembrane protein 120A)
- Cpsf1 (cleavage and polyadenylation specific factor 1)
- Eif4g2 (eukaryotic translation initiation factor 4, gamma 2)
- Arhgap15 (Rho GTPase activating protein 15)
- Dnajb12 (DnaJ heat shock protein family (Hsp40) member B12)
- Wnk1 (WNK lysine deficient protein kinase 1)
- Vps37a (vacuolar protein sorting 37A)
- Rufy3 (RUN and FYVE domain containing 3)
- Ppp6c (protein phosphatase 6, catalytic subunit)
- Cd2ap (CD2-associated protein)
- Trim35 (tripartite motif-containing 35)
- Ercc3 (excision repair cross-complementing rodent repair deficiency, complementation group 3)
- Mark3 (MAP/microtubule affinity regulating kinase 3)
- Herpud1 (homocysteine-inducible, endoplasmic reticulum stress-inducible, ubiquitin-like domain member 1)
- Rrm1 (ribonucleotide reductase M1)
- Top1 (topoisomerase (DNA) I)
- Dmxl1 (Dmx-like 1)
- Atg16l1 (autophagy related 16 like 1)
- Slc38a10 (solute carrier family 38, member 10)
- Cd69 (CD69 antigen)
- Elmod2 (ELMO/CED-12 domain containing 2)
- Rif1 (replication timing regulatory factor 1)
- Os9 (amplified in osteosarcoma)
- Zbtb41 (zinc finger and BTB domain containing 41)
- Slc16a6 (solute carrier family 16 (monocarboxylic acid transporters), member 6)
- Atxn3 (ataxin 3)
- Fbxo31 (F-box protein 31)
- Gramd1b (GRAM domain containing 1B)
- Eif3a (eukaryotic translation initiation factor 3, subunit A)
- Erlin1 (ER lipid raft associated 1)
- Ddb1 (damage specific DNA binding protein 1)
- Tkt (transketolase)
- Brd9 (bromodomain containing 9)
- Nucleolin (nucleolin multifunctional protein)
- Kif14 (kinesin family member 14)
- Sel1l (sel-1 suppressor of lin-12-like (C. elegans))
- Lrch1 (leucine-rich repeats and calponin homology (CH) domain containing 1)
- Macf1 (microtubule-actin crosslinking factor 1)
- Acbd3 (acyl-Coenzyme A binding domain containing 3)
- Cdc42bpb (CDC42 binding protein kinase beta)
- Phlpp2 (PH domain and leucine rich repeat protein phosphatase 2)
- Kdm2a (lysine (K)-specific demethylase 2A)
- Mki67 (antigen identified by monoclonal antibody Ki 67)
- Tmem245 (transmembrane protein 245)
- Hus1 (HUS1 checkpoint clamp component)
- Eif4e2 (eukaryotic translation initiation factor 4E member 2)
- Slain1 (SLAIN motif family, member 1)
- Egr1 (early growth response 1)
- Gars1 (glycyl-tRNA synthetase 1)
- Scpep1 (serine carboxypeptidase 1)
- Prelid3b (PRELI domain containing 3B)
- Tbl3 (transducin (beta)-like 3)
- Tcerg1 (transcription elongation regulator 1 (CA150))
- Man2a1 (mannosidase 2, alpha 1)
- Arid4b (AT-rich interaction domain 4B)
- Tent4b (terminal nucleotidyltransferase 4B)
- Gm20716 (predicted gene 20716)
- Exoc5 (exocyst complex component 5)
- Myo5a (myosin VA)
- Snrnp200 (small nuclear ribonucleoprotein 200 (U5))
- Zbtb18 (zinc finger and BTB domain containing 18)
- Fto (FTO alpha-ketoglutarate dependent dioxygenase)
- Rasa2 (RAS p21 protein activator 2)
- Setd7 (SET domain containing (lysine methyltransferase) 7)
- Eprs1 (glutamyl-prolyl-tRNA synthetase 1)
- Esyt2 (extended synaptotagmin-like protein 2)
- Ppp1r37 (protein phosphatase 1, regulatory subunit 37)
- Nufip2 (nuclear FMR1 interacting protein 2)
- H3c6 (H3 clustered histone 6)
- Map3k4 (mitogen-activated protein kinase kinase kinase 4)
- Bltp1 (bridge-like lipid transfer protein family member 1)
- Ubr1 (ubiquitin protein ligase E3 component n-recognin 1)
- Gfpt1 (glutamine fructose-6-phosphate transaminase 1)
- Sh3pxd2a (SH3 and PX domains 2A)
- Cops5 (COP9 signalosome subunit 5)
- Rps8 (ribosomal protein S8)
- Btg2 (BTG anti-proliferation factor 2)
- Msi2 (musashi RNA-binding protein 2)
- Cct7 (chaperonin containing TCP1 subunit 7)
- Fam120a (family with sequence similarity 120, member A)
- Sik3 (SIK family kinase 3)
- Tmem38b (transmembrane protein 38B)
- Sec63 (SEC63 homolog, protein translocation regulator)
- Ggnbp2 (gametogenetin binding protein 2)
- Slc38a2 (solute carrier family 38, member 2)
- Ints8 (integrator complex subunit 8)
- Ap3b1 (adaptor-related protein complex 3, beta 1 subunit)
- Cic (capicua transcriptional repressor)

Targets supported by qCLASH (39):
- Apeh (acylpeptide hydrolase)
- Chpf2 (chondroitin polymerizing factor 2)
- Dnajc9 (DnaJ heat shock protein family (Hsp40) member C9)
- Eif2s2 (eukaryotic translation initiation factor 2 subunit 2 beta)
- Eif2s3x (eukaryotic translation initiation factor 2, subunit 3, structural gene X-linked)
- Ewsr1 (Ewing sarcoma breakpoint region 1)
- Gigyf1 (GRB10 interacting GYF protein 1)
- Gnl3 (guanine nucleotide binding protein nucleolar 3)
- Gpn1 (GPN-loop GTPase 1)
- Gps1 (G protein pathway suppressor 1)
- H2ac18 (H2A clustered histone 18)
- H4c8 (H4 clustered histone 8)
- Hmgb2 (high mobility group box 2)
- Med8 (mediator complex subunit 8)
- Mrpl22 (mitochondrial ribosomal protein L22)
- mt-Co2 (cytochrome c oxidase II, mitochondrial)
- Nopchap1 (NOP protein chaperone 1)
- Or5w19 (olfactory receptor family 5 subfamily W member 19)
- Pacc1 (proton activated chloride channel 1)
- Pigk (phosphatidylinositol glycan anchor biosynthesis, class K)
- Pip5k1c (phosphatidylinositol-4-phosphate 5-kinase, type 1 gamma)
- Pisd (phosphatidylserine decarboxylase)
- Pkdcc (protein kinase domain containing, cytoplasmic)
- Pou2af1 (POU domain, class 2, associating factor 1)
- Prmt2ip (PRMT2 interacting protein)
- Rbm15b (RNA binding motif protein 15B)
- Rnd1 (Rho family GTPase 1)
- Rpl37 (ribosomal protein L37)
- Rps11 (ribosomal protein S11)
- Rps25 (ribosomal protein S25)
- Sap18 (Sin3A-associated polypeptide 18)
- Sez6l (seizure related 6 homolog like)
- Slc1a4 (solute carrier family 1 (glutamate/neutral amino acid transporter), member 4)
- Smarcd2 (SWI/SNF related BAF chromatin remodeling complex subunit D2)
- Sox12 (SRY (sex determining region Y)-box 12)
- Tcea1 (transcription elongation factor A (SII) 1)
- Tmeff1 (transmembrane protein with EGF-like and two follistatin-like domains 1)
- Tubb5 (tubulin, beta 5 class I)
- Ube2g2 (ubiquitin-conjugating enzyme E2G 2)
